Organism: Escherichia coli K-12
Source: Gene Ontology annotations
Aspect: biological process
Evidence codes: IEA electronic annotation; ISO sequence orthology

Genes annotated directly (2):
- argT: acts upstream of or within, ISO PMID:3040734
- potE (putrescine transporter PotE): involved in, IEA

GO term: ornithine transport
The directed movement of ornithine, 2,5-diaminopentanoic acid, into, out of or within a cell, or between cells, by means of some agent such as a transporter or pore.
Identifier: GO:0015822
Parent terms: is a amino acid transport; is a carboxylic acid transport; is a nitrogen compound transport
Child terms with annotated genes: L-ornithine transmembrane transport (1)
